# ZNF438 (zinc finger protein 438)

Organism: Homo sapiens
Source: ChEA3 tissue library, innate immunity
Content: genes co-expressed with the factor in samples of this tissue

Co-expressed genes (300):
CTSA, CD68, HEXB, HEXA, DNASE2, MPP1, IL10RB, ATP6V1F, C5AR1, GRN, NTAN1, GBA1, PHAF1, GLMP, HAVCR2, TCN2, LAPTM5, ATOSB, ATP6V0D1, TMBIM1, RNF130, GGA1, FTL, STARD3, GALNT6,
GSTO1, ATP6V1E1, P2RX4, NPL, SLC8B1, IFI30, TNFSF12, PLEKHM2, GPR108, NPC2, SLC7A7, NEU1, TYROBP, CD63, PRNP, ABCD1, ATP6V1B2, PSAP, TDP2, TSPAN4, SLC38A6, MGAT1, BRI3, ABHD12, EMILIN2,
SGSH, PLD3, CTSD, GNPTG, FUCA2, LYSET, HS1BP3, TMEM127, BCAP31, CTSB, ST3GAL6, ECM1, DHRSX, CTSS, CREG1, HM13, USF2, TOM1, SGMS1, GLB1, VPS18, CRYL1, CTSZ, GLA, TXNDC12,
MYL5, MAPK13, PILRA, TMEM51, HEBP1, LGALS3, MGST3, STK40, SCPEP1, STX4, FXYD5, LGMN, MYO9B, CLN6, RBM42, GAA, TBXAS1, CTBS, LILRA6, CCR1, TMEM150B, EMC10, COMT, PI4K2A, TPD52L2,
MAN2B2, RP11-368J21.3, TNFRSF1A, GPNMB, CAPG, ATG7, BLOC1S2, SPNS1, FAH, SLC49A3, CYB5R4, SDF2, FCER1G, SORBS3, RENBP, DNASE1L1, PIGT, ARHGEF10L, PLEKHM1, PLEKHO2, PCTP, KXD1, BLVRB, LAIR1, CC2D1B,
HPS6, AIF1, ASAH1, TNFRSF14, CLCN7, SLC67A1-AS, GSS, SLC38A7, VTI1B, ARL8A, CNRIP1, WBP2, ACOT13, RNF185, TMED9, LAMP1, SCAMP2, HSD17B14, C2, C11orf68, NUCB1, ALDH1A1, CYB5R1, GET3, PGAP6,
IRAK1, NAGLU, DRAM2, TM6SF1, AKR1A1, PRDX1, GNG10, RILP, ARRB2, TSHZ3, FKBP15, SQOR, MARCHF2, IFFO1, RNF13, COMMD7, OSCAR, SLC61A1, RAB7B, MTX1, VKORC1, MANBA, ATP6V0E1, RAB5C, TXNDC11,
COMMD5, CSGALNACT2, PARVB, FTH1, TFE3, CLIC1, PGAP3, CCDC28A, FCGRT, S100A11, GHDC, TPRA1, MAN2B1, MRAS, TPCN2, TNS1, LILRB4, AP5Z1, LHFPL2, STAC3, ENG, PLA2G15, RP11-178C3.1, RFNG, SLC17A5,
PIK3R5, TESK1, TRPM2, STX3, PAX8, ACP2, PEX14, FMO4, MUL1, PEPD, CTSH, PBDC1, ARPC5, MROH1, NOP10, C3AR1, SLC15A3, EDEM2, IFNGR2, RNF135, RAB1B, DENND2D, DPP7, CYTH4, SLC66A1,
C1QA, ABHD17A, OTOA, MCOLN1, ATP6V1H, HOMER3, PECAM1, ADA2, FUCA1, PACC1, SLC68A1, DNAJB12, WDR91, ACVR1, CARD6, NAA60, SLC2A8, TFEB, UBTD1, RNASEK, MOB3C, IKBKG, C6orf47, ATP6V1G1, CPT2,
CMKLR1, MAPKAP1, BAX, TBC1D2, DOLK, SLC36A1, PDXK, SDSL, MFSD1, SLC10A3, TIGD6, LY96, MPDU1, ME1, COL23A1, ACP5, TPCN1, CCR5, SIRPA, SFXN3, FADD, MGLL, RAB20, PPP1R12C, SH3GL1,
HPS1, CHST13, GPSM3, HCFC1R1, LACTB, ARSA, FAM151A, NQO2, NAGK, ATP6V0A1, ATP6AP1, SLC43A2, ZFYVE19, PPP4C, GSDME, CARD19, CAPZB, VPS37C, ADAP2, CGRRF1, PKD2L1, FAM20C, RALA, GYPC, AGPAT2
